# argininosuccinate lyase activity

Organism: Gallus gallus
Source: Gene Ontology annotations
Aspect: molecular function
Evidence codes: IBA biological aspect of ancestor; IEA electronic annotation; TAS traceable author statement

Catalysis of the reaction: N-(L-arginino)succinate = fumarate + L-arginine.

Genes annotated directly (2):
- ASL1 (argininosuccinate lyase 1): enables, TAS
- ASL (argininosuccinate lyase): enables, TAS; IEA; IBA

Identifier: GO:0004056
Parent terms: is a amidine-lyase activity
